# cav23

Organism: Homo sapiens
Source: Harmonizome dataset GeneRIF Biological Term Annotations
Set type: biological term
Association: gene-biological term associations from literature-supported statements describing functions of genes
Measurement: association by literature curation

Genes (7):
APLP1, CACNA1E, CALM2, CHRM2, RAB5A, RGS3, TACR1
